# axon development (GO:0061564)

Organism: Caenorhabditis elegans
Source: WormEnrichr library GO Biological Process GeneRIF
Set type: genes linked to the term through PubMed papers that mention both

Genes (159):
cdh-4, let-7, chin-1, lin-41, max-1, cebp-1, kal-1, eva-1, hlh-17, gon-1, npr-19, slt-1, zig-8, unc-129, ncx-9, sup-26, unc-130, aex-3, eel-1, hif-1, lin-14, mom-5, pxn-2, mnm-2, zig-5,
uev-3, clr-1, mec-7, lin-17, crml-1, smp-1, chst-1, cwn-2, drag-1, wve-1, dlk-1, wsp-1, kpc-1, tax-4, egl-15, erm-1, unc-33, madd-2, jnk-1, ppk-1, daf-16, bub-1, svh-2, ddr-2, ssup-72,
abi-1, arr-1, nape-1, fsn-1, rab-3, unc-51, mig-10, unc-7, unc-40, dpy-18, sdn-1, unc-3, rsks-1, npr-32, rhgf-1, vab-2, nfm-1, ptrn-1, cfz-2, unc-53, fust-1, unc-116, mig-15, chc-1, enu-3.1,
par-4, fmi-1, sad-1, unc-5, rbr-2, lin-44, fos-1, tax-2, ess-2, svh-1, ddr-1, cdc-42, daf-7, unc-6, atg-9, unc-10, sam-4, lon-2, unc-104, rig-6, anc-1, mig-1, pxn-1, daf-2, shc-1,
goa-1, sax-3, lin-18, hst-3.1, ctbp-1, aff-1, lad-2, syd-2, zyx-1, let-92, mab-20, nurf-1, plr-1, unc-9, cdk-5, aak-2, vab-1, jmjd-1.2, strd-1, lin-4, madd-4, clec-38, hst-3.2, abl-1, ani-1,
cam-1, rin-1, hlh-3, dgn-1, oig-1, rpm-1, tba-1, nab-1, dsh-1, unc-52, plx-2, unc-73, ceh-14, nrx-1, eff-1, daf-18, vang-1, efn-4, spon-1, ets-4, ced-10, mig-2, par-1, prkl-1, vab-3,
sax-7, unc-44, seu-1, evl-18, mls-2, syd-1, cla-1, nid-1, daf-28
